Gene list: EW-24
Species: Homo sapiens
Database: Harmonizome dataset COSMIC Cell Line Gene Mutation Profiles
Set type: cell line
Association: gene-cell line associations by mutation of gene in cell line
Measurement: gene mutation by data aggregation

Genes (295):
AARS2, ABCA3, ABL2, ACTBL2, ADAMTS4, ADAMTSL2, ADARB1, ADCY10, ADGRD1, ADGRG4, ADNP, AFF4, AGFG2, AKAP11, AKAP6, ALDH9A1, AMER1, AMIGO2, AMPD3, ANKRD36C, AP2A1, APC, ARHGAP44, ARHGEF1, ARNT,
ART1, ASCC3, ATP1A1, BAHCC1, BCLAF1, BLTP2, BMS1, BRD10, BTNL9, BUB1B, C8B, CACNA1G, CAGE1, CCR8, CCT2, CCT3, CD163, CDC123, CDH23, CDKAL1, CENPK, CEP290, CFAP70, CHAC1, CIP2A,
COL3A1, CPXM1, CRIPAK, CTSF, CTSO, CTSW, DENND4A, DLG5, DNAH1, DNAH10, DNAH2, DNAH3, DNAH9, DNAJC13, DPYS, DZANK1, ELMO3, EMILIN2, ENC1, ENTPD1, EPHA7, ERF, ERVW-1, ESR1, ETFDH,
F5, FAM161A, FAM193B, FBXO33, FDFT1, FFAR1, FGFR2, FLG, FLG2, FNDC7, FOS, FPGT, FRYL, FURIN, GALNT2, GNL1, GNPTAB, GOLGA4, GPR107, GUK1, H2BW2, HAMP, HDAC10, HELB, HERC6,
HLA-C, HLA-DRA, HMOX2, HPX, HSPA4L, IFIT1B, IL31RA, IP6K3, IQGAP3, JMJD1C, KCNIP3, KCNJ4, KCNK10, KCNK12, KCNT1, KIAA1549, KIAA1671, KIR3DX1, KRT17P1, KRTAP4-8, LAMB2, LAS1L, LETMD1, LIMCH1, LRP2,
LRP2BP, LRRIQ1, LSM14B, MAD1L1, MAGEH1, MAP3K14, MCM10, MDN1, MICAL2, MIGA1, MKNK2, MOCOS, MRO, MSN, MTA3, MUC6, MUCL1, MYO1D, MYO1G, MYO9B, NAV3, NCOR2, NEO1, NET1, NIN,
NKD2, NPR1, NRAP, NTRK3, OBSCN, OPN4, OR2AE1, OR2T8, OR52E2, OR52E4, OR5H14, OR6C65, OR6Q1, OR8S1, OTOA, P2RY2, P4HA2, PAICS, PAK1, PAM, PAQR5, PCDHA1, PCDHB11, PCM1, PCYT2,
PDCD4, PFKL, PIGF, PIGS, PIK3C2B, PIK3CA, PKD1L3, PKHD1L1, PLBD1, PLCH2, PLEKHG1, PMFBP1, POGZ, POTEJ, PPP2R1B, PRG4, PRKAB1, PRRC2C, PRRT4, PTPRB, RAB3IP, RAD51B, RALGAPA2, RANBP2, RAPGEFL1,
RARG, RBM12B, RBMXL3, RELL1, REV3L, RFPL4B, RNF6, RPL3, RPL35A, RTN3, RUNX1T1, SACK1E, SEC14L1, SEC24A, SEMA6A, SH3RF1, SHPRH, SKIC3, SLC12A6, SLC18A1, SLC24A2, SLC25A17, SLC38A10, SLC38A8, SLC44A5,
SLC46A1, SLC6A17, SLC7A9, SLFN11, SLPI, SMC3, SMC4, SNRNP200, SNX9, SOS1, SOST, SPHK2, SRP68, SRRM2, STAT6, STAU2, STIM2, STK3, STRIP1, STRN, STT3B, SYN3, SYNE1, TCHH, TET2,
TGFBR2, THBS2, THSD7B, TIAM2, TIE1, TM4SF4, TMED7, TMPRSS15, TMPRSS3, TNN, TNRC18, TP53, TPI1, TPR, TRIM22, TTLL8, TTN, TUT7, UAP1L1, UBE2U, UBE3B, UGT2B28, UNC13B, URB2, USH2A,
USP17L2, USP42, VARS1, VPS13B, VPS29, VWA5B1, WNT10B, XKR7, ZFC3H1, ZFHX4, ZFYVE9, ZIC3, ZNF347, ZNF608, ZNF609, ZNF622, ZNF638, ZNF658, ZNF729, ZPR1
